TRMU
Homo sapiens, miEAA, NPInter precursor

microRNAs (4):
hsa-mir-150 hsa-mir-24-1 hsa-mir-29c hsa-mir-320a
